# larval thoracic segment

Organism: Drosophila melanogaster
Source: FlyBase phenotype annotations (phenotypic class, or the anatomical structure affected)
Further genes annotated only to more specific terms: 372

Any thoracic segment of the larva.

Genes whose perturbation gives this phenotype (1):
- Poxn (Pox neuro): Poxn<70> (ectopic) PMID:11277402

Identifier: FBbt:00001742
Parent terms: is a thoracic segment; is a larval segment; part of larval thorax
Child terms with annotated genes: larval prothoracic segment (50); larval mesothoracic segment (335); larval metathoracic segment (74); dorsal thoracic disc (307); leg disc (61); larval thoracic perisympathetic organ (11); larval thoracic dorsal sensory cluster (5); larval thoracic lateral sensory cluster (1); larval thoracic ventral sensory cluster group (23)
